HSPA8 (Homo sapiens): relations recorded in MSigDB transcription factor motif sets

HSPA8 has its expression controlled by GABPA; GABPB2; HSF1; HSF2; MAZ; SP1; YY1.